Organism: Homo sapiens
Source: Harmonizome dataset GeneRIF Biological Term Annotations
Set type: biological term
Association: gene-biological term associations from literature-supported statements describing functions of genes
Measurement: association by literature curation

Genes (236):
PLP1, PCDH19, ASPM, ABCD4, NEXMIF, CACNA1F, TMEM47, ZFPM1, ABCD1, EDA, PRF1, ZFP36, TERT, ATP2B3, ZNF711, NR0B1, ACSBG2, UBE2A, CHM, TIMM8A, HTR2C, NOX1, FTSJ1, OPN1LW, IQCB1,
COX7B, FGF23, KPNA2, RS1, NDP, ABCD2, WAS, TLR8, CSF2, ACSL4, GABRA3, MRX82, ACSBG1, BIRC3, AIFM1, PLS3, PRPS1, MIR130A, FLNA, CD8A, MIR98, GK, WNK3, COL4A6, BLM,
SPG34, HPRT1, REST, GATA1, DCX, GPR143, IGSF1, ABCB7, POU3F4, DKC1, KL, AGTR1, ANOS1, NFKB1, GJB1, CSF3R, TAF1, PHKA2, CASK, DACH2, FHL1, CD40LG, FRMD7, SNTG2, GPR174,
CASP3, PAK3, ARMCX1, G6PD, USP9X, L1CAM, COL4A4, CYBB, PHOX2A, CUL4B, NPY, PHF8, TEX28, RPS6KA3, IQSEC2, TRAF3, ZIC3, COL4A3, LCA5, CSE1L, PRDM16, RPGRIP1L, OPN1MW, RCC1, TNFSF10,
PDK3, FLG, AVPR2, SUCLA2, AMELX, FGD1, VMA21, EMD, MECP2, AMER1, FGF13, MBTPS2, TRAF6, MTM1, TNF, CCDC22, NCF1, ARHGAP4, COL4A5, ABCD3, NEWENTRY, ZDHHC9, ARX, LAMP2, BRWD3,
NHS, IL18, EFNB1, ZNF674, SLC16A2, NLGN3, IL1RAPL1, CD244, MED12, LRBA, FTMT, IL2RG, ATRX, AGTR2, F8, GPR101, GRIA3, CYCS, OFD1, CD40, ALAS2, SMPX, EDA2R, PLP2, MRX81,
OPHN1, HUWE1, KDM5C, PTCHD1, LGALS1, IRAK1, STAG2, SMS, GLA, CMTX3, IKBKG, XIAP, TP73, CLDN2, HSD17B10, SETBP1, SOX3, PDHA2, SMARCA1, CASP7, CBL, IL2, SLC6A8, SOST, NAA10,
XIST, MECOM, SH2D1A, CCNQ, CLCN5, MIR188, MACROH2A1, STS, SLAMF1, PIGA, WIPF1, BTK, PRSS2, MID2, IL9, UBA1, APOE, IL10, AR, RP2, TP53, CDKL5, IL6, PHKA1, WDR45,
MID1, SYCP3, BCAP31, EBP, NLGN4X, PHEX, ATP1A3, NYX, DMD, IFNB1, NXF5, ZCCHC12, PQBP1, GLUD2, HCFC1, GABRQ, FOXP3, FECH, PDHA1, ATP1B2, PHF6, AQP2, MAPK8, PRSS1, TRAPPC2,
GH1, PGAM4, IBTK, EDAR, RPGR, ARHGEF9, PJA1, BAX, CBS, SLC9A6, BIRC2

Gene set: xlinked
